benign paroxysmal tonic upgaze of childhood with ataxia
Homo sapiens, GenCC gene-disease validity submissions

Identifier: MONDO:0008206

Genes (1):
- DAGLA (diacylglycerol lipase alpha): strong (autosomal dominant, PanelApp Australia) PMID:35737950; supportive (autosomal dominant, Orphanet) PMID:35737950
